# omega-3 fatty acid desaturase activity

Organism: Arabidopsis thaliana
Source: Gene Ontology annotations
Aspect: molecular function
Evidence codes: IBA biological aspect of ancestor; IMP mutant phenotype

Catalysis of the introduction of an omega-3 double bond into the fatty acid hydrocarbon chain.

Genes annotated directly (2):
- FAD3 (fatty acid desaturase 3): enables, IMP PMID:8102138; IBA
- FAD8 (fatty acid desaturase 8): enables, IMP PMID:7846164

Identifier: GO:0042389
Parent terms: is a oxidoreductase activity, acting on paired donors, with incorporation or reduction of molecular oxygen
